Organism: Homo sapiens
Source: Harmonizome dataset GO Biological Process Annotations 2025
Set type: biological process
Association: gene-biological process associations from curated gene annotations
Measurement: association by literature curation

Genes (10):
CLN3, SLC25A15, SLC25A2, SLC25A29, SLC38A9, SLC66A1, SLC7A1, SLC7A2, SLC7A6, SLC7A7

Set: basic amino acid transmembrane transport
Link: http://amigo.geneontology.org/amigo/term/GO:1990822
